RXF393
Homo sapiens, Harmonizome dataset BioGPS Cell Line Gene Expression Profiles

Renal cancer cell line. (BRENDA Tissue and Enzyme Source Ontology, BTO_0004207)

Set type: cell line
Association: gene-cell line associations by differential expression of gene across cell lines
Measurement: gene expression by microarray

High expression (450):
RUNX1T1, EGR2, ABTB2, GREM1, COXFA4L2, ZNF702P, PPP1R1A, TNFRSF9, SLC35C1, RAB3D, SAMHD1, PKP1, DOP1B, KCNK3, GLB1L, SLCO2A1, RARRES2, C1QL1, DUSP10, MAPK8IP2, OAS3, PML, YWHAZ, SSR3, AK4,
RELA, PGAM1, CFL1, STAT1, SNX3, COLGALT1, BANF1, BST2, DLST, RNASET2, AKAP8, APBB1IP, PARP12, SPATS2L, ZNF706, DERL1, FAU, PSMD14, P4HA2, FIBP, CASP8, MTSS1, MAF, PAQR5, C2,
MX1, EHBP1L1, HSPB2, PGBD5, MT1M, IL15RA, ROR1, TNFSF10, KL, TRPA1, PDE10A, OPTN, SLCO2B1, INHBA, DPP4, MUS81, NBN, CDK2AP2, MTDH, CHST15, PPP2R3A, PIP5K1C, RAD54B, DPF2, HSBP1,
PDK1, EIF2B2, IFIH1, LRRC61, KLF6, OAS1, KLF7, PABPC3, ICAM1, YBX1, ELF4, RIPK2, UXS1, TPST2, COL16A1, CDV3, SLC17A9, TNF, GGT1, CXCL12, ENPEP, PECR, ADAMTSL3, HOXD10, EPS15L1,
HAVCR1, MRAS, CXCL6, KMO, PPP1R13L, KIR2DL3, LRP12, TUBA1B, SAR1A, SMAD7, SLC2A6, RPN1, CCDC93, EFHD2, ASAP1, NRAS, ZNF93, GALNT14, BRMS1, SPAG1, SPHK1, MAP3K11, SF3B2, CAP1, MMP13,
DNM2, HOXA4, AKR1B1, DUSP8, LIMS1, YIF1A, SART1, JAK1, SLC2A1, ANPEP, MYO1B, KHDRBS3, CREB3L1, IFI27, AMPH, XAF1, PTGES, HHIPL2, IFI44L, SLC15A3, IL6, MAMLD1, GGTLC1, PTPRJ, OAS2,
DGKI, MXRA5, FHOD3, CYRIA, IL32, KLC2, BZW1, FBXL18, ITGB3, LDHA, ACTR3, PAX8, HAT1, SLC25A32, SH3GLB1, CAPZB, PGM1, GATAD2A, GBP1, ABLIM3, PFKP, NMI, GFRA1, TP53BP2, CAPN1,
SIRPA, ARHGEF5, DYNC1I2, HNF1B, GPR107, PABPC1, TYMP, BMPR2, MMADHC, DRAP1, INSIG2, BNIP3, FOSL2, ZMIZ2, VAMP3, DNTTIP2, NECTIN2, ENO1, DNAJB6, EIF3B, CFLAR, JCAD, GRB14, CXCL5, SYN1,
EIF5A2, CHRDL1, APOL1, FZD8, LAPTM4B, FN1, LANCL2, DNAJC10, LONRF3, ENY2, RCAN3, SYNPO, ZFP36L1, PRKAG2, MALT1, RALA, NDST1, ARHGEF15, IFI44, PARD3, OGFRL1, LAP3, KCNH2, GLRX3, GNB1L,
PSEN1, COL5A1, EFEMP2, PRKRA, HOMER2, PLSCR1, PLEKHO1, AHDC1, ISG15, UGGT1, DNMT3B, VASP, CREB1, PGM3, STAG1, USP18, PTPN14, FAM110B, SPON2, EPHB1, ADAM8, KANSL3, OTUB2, GPR176, ALOX5AP,
STAC, FABP6, BHMT2, ZFHX4, FLG, MATN2, SHFL, LTBP3, CYP2A6, PKN1, CAMTA1, PRKCSH, TAP1, EHD2, ZYX, COL7A1, RBCK1, ARHGAP1, SAMD9, UBE2L3, MAP4K4, PLOD1, DPP3, SUSD6, PRKD2,
TLR8, STAM2, RRAGC, NEFL, NCK2, EIF2AK2, GYS1, GNG5, VANGL1, CD70, CD1B, KAZN, KPNA4, ENTPD7, RIGI, HERC6, IFIT3, FOSB, LRP4, P2RY6, RELB, NTF3, CTSZ, RSAD2, PVR,
EFCAB14, CXCL10, HYAL3, PELO, P4HA1, NXPH4, NDRG1, IFI6, TEX11, HECTD3, PDCD5, RIC8A, TSN, PAX6, ZNF395, FSCN1, RTCA, PAPSS2, COL6A1, SF3A3, CXCL8, MAP3K9, CDR2L, MEAK7, PTBP3,
CDHR1, MYO1E, SEC61G, ACTB, IFIT1, PDIA6, TMSB15B, TRIM38, NUP62, PCNX1, HSF1, CSF2, ABHD5, NPEPL1, WASF2, TNFSF9, HSPB1, NFKB1, TLR2, EIF2S1, BAK1, SMG5, TRMT1, RGS20, WDR91,
MX2, CRYAB, ADAMTS3, HLX, GNG4, HOXD11, ITGB8, HKDC1, CDH6, MEOX2, UGT2B28, TSPAN2, NAPA, HMOX1, RAB1B, DUSP1, TXNDC9, VCAM1, VDR, ORC4, AHSA1, PPP1R15A, BUB1, KDELR2, CNN3,
ACTN1, PLIN2, STAT2, PDGFA, ZNF410, TPM4, SMC6, LAMC2, CEP55, KIAA0930, BMAL1, NOTCH2, CPNE3, MXRA8, PTPRB, SIAH2, RASGRP1, RRP12, PLEKHA2, EXT1, CELSR1, RAB8B, IRF7, COPB2, MAPK11,
WASHC5, PITPNM1, TRAF6, INHBB, PTGER2, STK32B, LRRC8E, TAGLN3, PDZK1IP1, APP, RGS17, SEMA6D, NTNG1, STK17B, IRS2, FHL3, POP1, LOC100505650, SNX15, NUCB1, LUZP1, ANGPTL4, ARFGEF1, GPX7, PTHLH,
GDI2, RIOK3, PLCB4, VIM, SIPA1L3, GORASP2, CLDN1, VCAN, UQCRB, SMYD2, TAP2, MFSD1, DHCR24, MGAT4B, B3GALNT1, KIRREL1, LMF2, SERP1, MGLL, CA12, DAPK3, OLA1, TGM2, UAP1L1, IFIT5

Low expression (590):
IGFLR1, DBP, CDK5RAP3, PGS1, MBD4, GLT8D1, PTRH2, DCXR, NFX1, NT5C, BBS4, CINP, SPA17, ETFDH, ZNF8, GGA3, FKBPL, CRB1, NLK, SCAMP5, NIPSNAP2, HAGH, DHX40, MTMR4, IPPK,
CIRBP, TBC1D5, EXOG, RPRD1A, TBCCD1, GRHPR, CBL, EPHX2, RSAD1, VGLL4, SESN1, PUDP, SUOX, NDUFC1, FHIP2B, CORO1A, CERS6, SORL1, ALAD, ASTE1, PLPPR1, NDUFB5, RABGGTA, TAB1, GALT,
SPINK4, ATP5PD, TINF2, NUDT2, UQCC1, IGLV3-19, KRT6B, PIAS1, SFI1, CLTC, APBB3, F11, DVL2, METTL22, HYAL2, RPL13, CCDC25, RPS27, GATB, MAGEF1, MLX, EIF4A2, TUBG1, SDHA, ATAD2B,
PCDHGA1, RPP30, IKZF5, TRAPPC9, UQCR11, GAA, OXSM, MTNAP1, EFNB3, KCNJ14, PNPO, RPL27, NDUFAB1, SECISBP2, WDR82, UROS, EML3, NELFA, TTC33, KCNQ4, NECAP1, FKBP3, RPS6KB1, EMX1, WDTC1,
RGP1, MRNIP, INTS5, CYBC1, CUL3, MPI, RPL15, ABHD6, RAB40B, HSD17B7, TMEM135, EXOC3, FANCL, SURF1, ZNF76, ASH2L, MAPKAPK5-AS1, MAP3K3, TRAPPC13, DIABLO, NSF, CSNK1D, GNG3, ANGEL1, FAM168A,
NBR1, TCTN1, ATG14, PTEN, RCN2, DNAJA3, ABCA2, FAM131A, ZSCAN32, KHDC4, GSK3B, DEF6, NDUFA10, MYLIP, H2AC14, NDUFC2, BCL9, FIP1L1, COX11, UNC119B, NPDC1, TMEM106C, RBM5, SGSH, RPL23AP32,
ZNF672, HMCES, POLB, TLE6, TMEM97, IFT140, HEXIM1, DMXL2, RPS25, KIF3B, NDST2, JMJD7, RPL23A, CHD9, IVD, SLC6A11, PLXNB1, RMND5B, RPL9, SDHAP1, TKFC, PHKG2, DLG3, SARDH, PSME3IP1,
CLCN2, CFD, C1D, B9D1, TRAPPC4, PDS5A, STK26, COQ9, PPM1D, TP53TG1, ZNF862, ALDH3A2, FCHO1, FSD1, XPC, NCKIPSD, PIDD1, MED17, DMAC2L, PREPL, SPOP, CNIH1, SF3B3, FBXO21, CDK10,
TMEM40, DNAJC24, AARSD1, CASC3, MRTFB, PSIP1, CAMP, TERF2, TUT7, ADPRM, SMPD2, RPL29, CIAO3, ZNF79, ALG6, SMG8, MMUT, CLK2, DET1, CLBA1, PDCD6, FYCO1, OSM, PDE6D, P4HTM,
HNF1A, CFAP298, SETD2, H4C11, COQ8A, TMEM258, POLR2G, FANCE, ATP5PO, MRPS14, CREBZF, GOSR1, CRBN, OXLD1, POLG2, PALM, RPS15, COX7A2, PAAF1, GPATCH8, ACTR6, SPCS1, UBE4A, LOC647070, SAXO6,
VPS26C, ANKRD49, IP6K2, LRPAP1, PDHB, AGL, MRPL28, XYLT2, ARRB2, CD3E, DHX8, TBCC, PIGF, BPTF, H1-10, ATP5MJ, MTHFD2, SUCLG2, TMEM187, LAGE3, ACAD8, PPM1A, IFT27, TMEM53, POLR2C,
STRA13, ATP5ME, MYBPC3, MYH10, YTHDC2, PPP6R2, MAPK3, RAF1, CCDC28A, COX8A, DAP3, COA4, RPL24, USP46, RXRB, ZNF638, ARNT, ERAL1, TOMM70, NAA50, TSNAX, DEFA5, ABHD10, UNG, CLASP2,
KAZALD1, B4GALT4, EXOSC7, CDKN1B, UBB, FRAT1, DOLPP1, HS6ST1, QTRT2, NCAPD3, RPL37, PRMT5, STX8, LRBA, CNOT8, DHX30, TRMT112, NDUFB1, INPP5F, RDH14, AGPAT5, ZBTB5, HSD17B11, PCGF3, HIF1A,
PIK3R4, ICE2, BTN1A1, MXD3, RPL32, VPS11, PPP2R5C, EEF1G, SNRK, RALGAPA1, BTD, ESRRA, CBLB, VPS37C, NAE1, PEMT, CNTFR, CNNM1, PRKAR1A, TMA7, VPS4A, PHF2, CHMP2A, KLHDC2, LAMP5,
LRRC14, LMBRD1, GTPBP8, FXR1, COG7, ASB1, CLN5, MMP24, RPS3, PPOX, RMI1, DDB1, PIGO, COQ7, CHTOP, URB2, DCTN3, FAM8A1, B3GAT3, ZNF14, TCF25, THTPA, NEK4, STK38L, NFAT5,
SNX27, H3-3B, FDXR, CEP170, MRPL3, SUZ12, TMEM161A, PPP2R3B, ALDH6A1, PNMT, LIG3, SNAPC5, MAFG, ATG4B, TLR6, NDUFB4, COA3, NPTXR, SPTSSA, NDUFB6, CTSF, TMEM186, ETNK1, RPS15A, QARS,
SCYL3, UCKL1, SF3B5, GLO1, TMEM168, BTBD3, SH2D2A, SDR39U1, PPA2, EFCAB11, RSF1, WDR73, MAN2B2, CLDN9, CRNN, RAPGEF2, PEX11A, RAP1GAP2, SIAH1, RFC1, APTX, SEPHS2, MADD, SDHD, TOP2B,
DYNC2I1, NDUFS7, ATIC, TBK1, ITM2C, DCUN1D1, ABI2, PLA2G12A, DLL3, HSF2, GRAMD1B, ENSA, THUMPD1, H2BC10, TNK2, SMC5, PEX19, NUBPL, PDSS2, CETN3, MFF, UQCRQ, EPN2, BDH2, BLTP2,
TENT4A, COQ4, INTS9, KLHL2, DBNDD1, COASY, RBM41, SP2, RHOT2, FAM120C, TSEN2, SRSF8, CDK5R2, DMTF1, SULT1A2, C2CD3, CRAT, MRPL24, USP7, DHRS7, FAM114A2, CEP68, MSL1, THAP7, GNE,
ECH1, RAB28, BRD8, STRN3, VPS35L, UQCRH, RGL1, THAP11, PCNP, NOL11, TOR3A, TMUB2, RBM6, AUH, MRFAP1L1, VPS33B, UBE2I, UBE2Q1, BBS9, COX7C, HEATR6, BTRC, WDR48, ITGAE, ZFR,
CMTM6, TTC31, SCAP, GEMIN6, TMEM94, PTMA, SACM1L, RNFT1, DUSP4, OXA1L, EAPP, SIRT3, SEC24B, DDX5, NUP210, XRCC3, NARF, WDR6, RFK, CST2, PALB2, NCF4, ATG2A, SSTR4, SLC35A5,
R3HCC1, MYH14, EIF3L, VDAC3, CLCN3, ZNF652, ZNHIT3, MGC2889, AVP, SLC5A5, IGL, ACOX1, INVS, ZNF24, GPN3, STRADA, CIAO2B, POLR3F, RXYLT1, LRP3, THADA, DGAT1, PACS2, PARD6A, DCAF4,
COPS8, HIKESHI, SNX2, LRFN3, MAPK10, DNAJC16, AAGAB, TEX264, PSMB4, AMT, RAB36, GJD2, GABARAPL2, ARFIP1, SRSF7, UBXN1, SLC35D2, KCTD15, TMEM184C, ZNF202, BLTP1, AP3M2, NR2F1, CYP2D6, FLT4,
SRSF11, TMX2, XPA, CRYBB1, BRPF1, CALHM2, CRELD2, NXPH3, METTL9, WLS, EPM2AIP1, MNX1, SOX18, UTP18, TRIOBP
